# ZNF451 (zinc finger protein 451)

Organism: Homo sapiens
Source: ChEA3 tissue library, cervix
Content: genes co-expressed with the factor in samples of this tissue

Co-expressed genes (300):
RGPD8, PTPN4, DMXL1, MPHOSPH9, ZGRF1, ZBED6, USP34, PTCD3, PANK3, CEP295, SMIM18, MON2, RP11-474D14.2, MRE11, ALG10B, TTC14, BRWD1, ZC3H11A, PTAR1, TAF1D, GK5, RBM12B, ATM, ZNF460, CREBZF,
PUS7L, FAM76B, SLC25A36, ZNF207, RP11-1070B7.3, RANBP2, BIRC6, PHIP, WDR11, SCAI, NUFIP2, PAXBP1, PDE4D, TOR1AIP2, NKTR, ZBTB37, ANAPC5, ATAD5, TUT4, HNRNPH1, PRPF39, MKLN1, NAA25, ZNF714, TARBP1,
ZBED5, RP11-568G11.4, SCO1, SREK1, ATR, S100PBP, USP45, YTHDC2, THOC1, REV1, SENP6, CEP97, ZNF621, CCT6A3P, NHLRC2, RLIM, DNA2, FBXO9, VCPIP1, NR2C1, SLC4A7, SMCHD1, TRPM7, UBN2, ZMYM2,
UBR5, ZNF655, NUDT13, PRP4K, SHPRH, KNTC1, DGKE, SETD6, SLC5A3, CLHC1, KCTD9P1, MTX3, CCT6A2P, TLL1, RNPC3, SNX13, RP3-408N23.4, ANKRD10, FRA10AC1, ARGFXP2, TIA1, U2SURP, EIF4A2, PMS2P3, OR7E162P,
REV3L, ETAA1, CCDC66, ZNF121, BDP1, VPS13A, FANCB, SLF1, MCM8, USP24, ANKRD36, ERCC6L2, ZDBF2, ZNF623, CCDC144BP, CEP95, SCML1, RP11-123N4.4, ARID2, POTEF, TRAF5, MDM4, ZNF37A, XPO4, N4BP2L2,
ZNF300, DDX17, GEN1, TAS2R15P, UBR2, ETNK1, RP11-192M23.1, AC024560.3, CHD9, VWDE, GDAP2, RP11-203I2.2, RGPD6, DNM1L, KDM5A, DOP1A, RP11-631M21.7, PIK3C2A, CEP57, PTBP2, SLC35F5, FNBP4, SRSF10, CSPP1, ASB14,
RP11-475E11.2, SFMBT1, ZYG11A, SLC60A2, RABGGTB, PEX1, NTAN1P2, TUBE1, PIKFYVE, WDR33, SCAF11, MLH3, RP1-315G1.1, TASOR2, ZNF780A, ANGEL2, ZNF644, ZNF562, KATNBL1P3, TAS2R3, DENND11, RNF138P1, HECTD2, OTUD3, THOC2,
RP11-536L3.4, RMP64, MBTD1, ZNF572, PCNX1, SRSF11, RBM15, SDHCP3, CAPN7, EFHC1, KLHL11, ZFAND1, RP11-241F15.1, ZNF248, DMTF1, BTAF1, PRR14L, TAS2R50, GOLGB1, ZNF37BP, PDE7A, RP11-210N13.1, HSPA8P19, FASTKD1, WDR35,
MAT2A, PRTG, AHSA2P, TAS2R64P, USP33, HMGB3P21, CDCA7, ANAPC10P1, AC092881.1, GOLGA4, ANAPC4, NF1, CCAR1, RP11-406H23.5, ANKRD20A8P, CCNJP2, CPSF6, POFUT3, RP11-384B12.2, TASOR, SYDE2, ZZZ3, RP11-477E3.2, RP11-737O24.3, POLQ,
TEX56P, ZFX, AKAP9, CCNT2, ZNF326, RP11-578F21.1, MCM9, RIF1, CEP152, ZNF195, ANAPC1, RP11-107K17.2, MTBP, SF3B1, HMGB1P7, RGR, ZNF791, AC013267.1, UGGT2, SETD2, LTN1, CHML, ACAD11, SENP5, HERC4,
SPICE1, PHF3, PTPDC1, VPS54, HNRNPDL, CACUL1, TAS2R4, SLC10A5, RCOR3, AGO3, IMMP1LP1, RPEP4, EIF3FP1, UBE2G2, TAS2R31, RANBP17, ZNF587B, MED23, TPP2, CEP350, RP11-289A15.1, TAS2R20, UBE2FP3, AHCTF1, KCTD4,
PRPF40A, TTC21B, TRMT13, CRYZP1, RANBP6, RP11-278C7.2, SLC35A3, TDRD3, ADAT2, LUC7L3, CHD1, PRKAA2, HMGB3P14, INVS, KLHL15, EPM2AIP1, PPP1R15B, RP11-575G13.2, METTL8, ZRANB2, SMAD2, DCAF13P3, TRNT1, RNF169, FAM185A
